Organism: Dictyostelium discoideum
Source: Gene Ontology annotations
Aspect: molecular function
Evidence codes: IBA biological aspect of ancestor; IEA electronic annotation

Genes annotated directly (1):
- DDB_G0267794 (hypothetical protein): enables, IEA; IBA

GO term: tRNA pseudouridine(55) synthase activity
Catalysis of the reaction: uridine(55) in tRNA = pseudouridine(55) in tRNA.
Identifier: GO:0160148
Parent terms: is a tRNA pseudouridine synthase activity
